IL11
Homo sapiens, Harmonizome dataset Pathway Commons Protein-Protein Interactions

interleukin 11. The protein encoded by this gene is a member of the gp130 family of cytokines. These cytokines drive the assembly of multisubunit receptor complexes, all of which contain at least one molecule of the transmembrane signaling receptor IL6ST (gp130). This cytokine is shown to stimulate the T-cell-dependent development of immunoglobulin-producing B cells. It is also found to support the proliferation of hematopoietic stem cells and megakaryocyte progenitor cells. Alternatively spliced transcript variants encoding distinct isoforms have been found for this gene. [provided by RefSeq, Jun 2012] (NCBI Entrez Gene Database, 3589)

Link: http://www.ncbi.nlm.nih.gov/gene/3589
Set type: interacting protein
Association: protein-protein associations from low-throughput or high-throughput protein-protein interaction data
Measurement: association by data aggregation

Genes (12):
SHC1, PIK3CB, MAGEA11, PIK3CA, IL6ST, SOS1, IL11RA, SLA2, IRS1, JAK3, SOS2, IRS2
